# increased spleen red pulp amount

Organism: Mus musculus
Source: Mouse Genome Informatics, Mammalian Phenotype annotations of single-gene genotypes

increase in the quantity of the parenchymatous tissue network of the spleen that consists of loose plates or cords (sinuses) infiltrated with red blood cells where most of the blood filtration occurs and degenerate erythrocytes are removed from the circulation

Genes whose perturbation gives this phenotype (53):
- Akap12 (A kinase anchor protein 12): Akap12<tm1Ihg>/Akap12<tm1Ihg> PMID:18593908
- Asl (argininosuccinate lyase): Asl<tm1Brle>/Asl<tm1Brle> PMID:22081021
- Bnip3l (BCL2/adenovirus E1B interacting protein 3-like): Bnip3l<tm1.1Gwd>/Bnip3l<tm1.1Gwd> PMID:17420462
- Cbl (Cbl proto-oncogene): Cbl<tm1Wlan>/Cbl<tm1Wlan> PMID:12591907; Cbl<tm1Ddlb>/Cbl<tm1Ddlb> PMID:12591907; Cbl<tm1Ddlb>/Cbl<tm1Ddlb> PMID:16211006; 2 more
- Cd200 (CD200 molecule): Cd200<tm1Jods>/Cd200<tm1Jods> PMID:11099416
- Chd2 (chromodomain helicase DNA binding protein 2): Chd2<Gt(RRBO46)Byg>/Chd2<+> PMID:16810678
- Cpox (coproporphyrinogen oxidase): Cpox<Rbc16>/Cpox<+> PMID:28600349
- Dcc (DCC netrin 1 receptor): Dcc<Tg(H2-Kb-Jak2*V617F)1Shmd>/Dcc<+> PMID:18033315
- Epb41 (erythrocyte membrane protein band 4.1): Epb41<tm1Cnby>/Epb41<tm1Cnby> PMID:9927493
- Fads2 (fatty acid desaturase 2): Fads2<tm1Mtna>/Fads2<tm1Mtna> PMID:19351970
- Flt3 (FMS-like tyrosine kinase 3): Flt3<tm1Dgg>/Flt3<tm1Dgg> PMID:17936561; Flt3<tm1Dgg>/Flt3<+> PMID:17936561
- Foxp3 (forkhead box P3): Foxp3<sf>/Y PMID:2053595; Foxp3<sf>/Y PMID:2320565
- Ggct (gamma-glutamyl cyclotransferase): Ggct<em1.2Smoc>/Ggct<em1.2Smoc> PMID:34409610
- Hbb (hemoglobin beta chain complex): Hbb<tm1.1(HBG1,HBB*)Ryan>/Hbb<+> PMID:19098001; Hbb<d4>/Hbb<d4> PMID:3839762
- Hbb-b1 (hemoglobin, beta adult major chain): Hbb-b1<MommeD7>/Hbb-b1<+> PMID:23040355; Hbb-b1<Rbc13>/Hbb-b1<+> PMID:23040355
- Hk1 (hexokinase 1): Hk1<dea>/Hk1<dea> PMID:11783948
- Il2 (interleukin 2): Il2<tm1Hor>/Il2<tm1Hor> PMID:7489743
- Irf8 (interferon regulatory factor 8): Irf8<tm1Hor>/Irf8<tm1Hor> PMID:8861914
- Jak2 (Janus kinase 2): Jak2<tm1.1Jlvl>/Jak2<tm1.1Jlvl> PMID:20472827
- Kif15 (kinesin family member 15): Kif15<em1Lium>/Kif15<em1Lium> PMID:36934586
- Lgals2 (lectin, galactose-binding, soluble 2): Lgals2<tm1.1Cfg>/Lgals2<tm1.1Cfg> PMID:23118208
- Myb (Myb proto-oncogene, transcription factor): Myb<boo>/Myb<boo> PMID:20610815
- Mybl1 (Myb proto-oncogene like 1): Mybl1<tm1Epr>/Mybl1<tm1Epr> PMID:11207276
- Nabp2 (nucleic acid binding protein 2): Nabp2<tm1Schg>/Nabp2<tm1Schg> PMID:23459151
- Nfkb2 (nuclear factor of kappa light polypeptide gene enhancer in B cells 2, p49/p100): Nfkb2<Lym1>/Nfkb2<Lym1> PMID:18025196
- Nmnat3 (nicotinamide nucleotide adenylyltransferase 3): Nmnat3<Gt(3020)Tgen>/Nmnat3<Gt(3020)Tgen> PMID:24739386
- Pgm3 (phosphoglucomutase 3): Pgm3<mld1>/Pgm3<mld1> PMID:17548465; Pgm3<Gt(W037B08)Wrst>/Pgm3<mld1> PMID:17548465
- Prdx2 (peroxiredoxin 2): Prdx2<tm1Yu>/Prdx2<tm1Yu> PMID:12586629
- Prf1 (perforin 1 (pore forming protein)): Prf1<tm1Sdz>/Prf1<tm1Sdz> PMID:15069016
- Prkab1 (protein kinase, AMP-activated, beta 1 non-catalytic subunit): Prkab1<tm1b(KOMP)Wtsi>/Prkab1<tm1b(KOMP)Wtsi> PMID:27666489
- Prkag1 (protein kinase, AMP-activated, gamma 1 non-catalytic subunit): Prkag1<tm1.2Mfor>/Prkag1<tm1.2Mfor> PMID:20881209
- Procr (protein C receptor, endothelial): Procr<tm1.1Pcl>/Procr<tm1.1Pcl> PMID:26045607
- Ptpn2 (protein tyrosine phosphatase, non-receptor type 2): Ptpn2<tm1Mtr>/Ptpn2<tm1Mtr> PMID:9271584
- Ptprc (protein tyrosine phosphatase receptor type C): Ptprc<tm1Weis>/Ptprc<tm1Weis> PMID:11163182
- Rasa3 (RAS p21 protein activator 3): Rasa3<scat>/Rasa3<scat> PMID:22773809
- Relb (Relb proto-oncogene, NFKB subunit): Relb<tm1Brv>/Relb<tm1Brv> PMID:7834753
- Ripk1 (receptor (TNFRSF)-interacting serine-threonine kinase 1): Ripk1<tm1Led>/Ripk1<tm1Led> PMID:9529147
- Sf3b1 (splicing factor 3b, subunit 1): Sf3b1<tm1Hko>/Sf3b1<+> PMID:25481243
- Sh3bp2 (SH3-domain binding protein 2): Sh3bp2<tm1Bjro>/Sh3bp2<tm1Bjro> PMID:17218256
- Slc4a4 (solute carrier family 4 (anion exchanger), member 4): Slc4a4<tm1Ges>/Slc4a4<tm1Ges> PMID:17192275
- Slc7a7 (solute carrier family 7 (cationic amino acid transporter, y+ system), member 7): Slc7a7<em1Lbu>/Slc7a7<em1Lbu> PMID:32504080
- Socs1 (suppressor of cytokine signaling 1): Socs1<tm1Wehi>/Socs1<tm1Wehi> PMID:9826711
- Sos1 (SOS Ras/Rac guanine nucleotide exchange factor 1): Sos1<tm1.2Rak>/Sos1<+> PMID:21041952
- Sptb (spectrin beta, erythrocytic): Sptb<ja>/Sptb<ja> PMID:9373273
- Stim1 (stromal interaction molecule 1): Stim1<Sax>/Stim1<+> PMID:17965774
- Tnfsf11 (tumor necrosis factor (ligand) superfamily, member 11): Tnfsf11<tm1Ywc>/Tnfsf11<tm1Ywc> PMID:22836362
- Tnip1 (TNFAIP3 interacting protein 1): Tnip1<tm1.1Pcoh>/Tnip1<tm1.1Pcoh> PMID:21606507
- Tpp2 (tripeptidyl peptidase II): Tpp2<tm1.1Gnie>/Tpp2<tm1.1Gnie> PMID:18362329
- Ttc7 (tetratricopeptide repeat domain 7): Ttc7<fsn-Jic>/Ttc7<fsn-Jic> PMID:16093647
- Uros (uroporphyrinogen III synthase): Uros<tm1Cged>/Uros<tm1Cged> PMID:16314073
- Vhl (von Hippel-Lindau tumor suppressor): Vhl<tm1Mcs>/Vhl<tm1Mcs> PMID:17992257
- Wipf1 (WAS/WASL interacting protein family, member 1): Wipf1<tm1Geha>/Wipf1<tm1Geha> PMID:17086554
- Zfpm1 (zinc finger protein, multitype 1): Zfpm1<tm1.1Esv>/Zfpm1<tm1.1Esv> PMID:20010697

Identifier: MP:0008476
Synonyms: increased splenic red pulp
Parent terms: is a abnormal spleen red pulp morphology
